Set: MRPL48
Species: Homo sapiens
Database: Harmonizome dataset Pathway Commons Protein-Protein Interactions
Description: mitochondrial ribosomal protein L48. Mammalian mitochondrial ribosomal proteins are encoded by nuclear genes and help in protein synthesis within the mitochondrion. Mitochondrial ribosomes (mitoribosomes) consist of a small 28S subunit and a large 39S subunit. They have an estimated 75% protein to rRNA composition compared to prokaryotic ribosomes, where this ratio is reversed. Another difference between mammalian mitoribosomes and prokaryotic ribosomes is that the latter contain a 5S rRNA. Among different species, the proteins comprising the mitoribosome differ greatly in sequence, and sometimes in biochemical properties, which prevents easy recognition by sequence homology. This gene encodes a 39S subunit protein. A pseudogene corresponding to this gene is found on chromosome 6p. [provided by RefSeq, Jul 2008] (NCBI Entrez Gene Database, 51642)
Link: http://www.ncbi.nlm.nih.gov/gene/51642
Set type: interacting protein
Association: protein-protein associations from low-throughput or high-throughput protein-protein interaction data
Measurement: association by data aggregation

Genes (645):
NOP53 HSD17B10 KPNB1 HADHA TARDBP RBM14 FASTKD1 HNF4A CCT6A NOP9 U2AF2 ECH1 XRN2 EIF3F SRPRA CHCHD1 OXA1L NDUFA13 POLR3C TRUB2 PRORP RPL26 MRPL54 FLAD1 EIF3C
DDOST MRPL37 MRPL53 HARS2 RPS25 LRRC59 AUH PGAM5 MRPL58 PKP3 HMGB2 RPUSD4 GRPEL1 KPNA2 UBA52 API5 PRPF3 ZC3H4 CSTF3 RPL10 NOA1 EPRS1 SF3B2 GADD45GIP1 MRPL13
ACADVL MRPS21 MRPS34 NARS2 STOML2 EIF3I SLC25A5 MRPL28 HNRNPU TFB2M CAVIN1 XRCC5 PDK3 DNAJA3 SLTM UFL1 TMEM214 GEMIN5 NDUFS3 DPY30 FUBP1 MARK2 HNRNPA2B1 PUSL1 HNRNPDL
SSBP1 SURF1 CCT2 FUS FAR1 NDUFV1 RPLP2 HNRNPA3 ZFR HSPA9 EIF3A RPS2 USP7 SUB1 NOC3L DKC1 SRSF3 TMEM109 TUBA4A NSUN4 MRPL3 BYSL RPL5 CDC5L COX4I1
CCT7 EIF3M SUCLG1 ILF2 PYCR2 PTCD1 MRPS25 H1-3 SF3B3 ERLIN2 RPL24 CHLSN C19orf53 PHB2 SLC25A1 MCCC2 TRIM28 LARP4 RPL6 UQCRC1 CPSF6 AIMP2 IFI16 MRPS11 MRM1
RPS12 USP10 ATP5F1C TUBB RIBC2 G3BP1 SF3B4 HNRNPL GTF2I DDX3X VARS2 RPN1 OAT SSB APLF G3BP2 RPS11 UTP14A CHD3 MCAT MTG1 RPS14 MGME1 SMIM20 YBX1
MRPS6 TEFM ALYREF HSPA1B MRPL50 MRPL46 NOP14 ATP5MG PUF60 RPL38 PMPCA RALYL ATP5F1B FAM120A RBM42 LRPPRC APC2 ALDH1B1 MRPS16 AKAP1 FARS2 IARS1 TRIM29 APP CPSF7
NOLC1 RPS9 TMLHE CDK2AP1 RALY GNL3 RPS15 SNRPD3 NDUFS1 PNPLA6 SUCLA2 RBM3 NSUN2 MRPL44 MRPS10 MRPL47 RBMX SUCLG2 LSM6 CSDE1 PRDX5 KHSRP MOGS CAVIN3 CMC1
TOP1 RPLP1 MATR3 SF3B5 TECR DDX56 DDX28 SFXN1 TRMT6 RPS28 POLR2A RDH13 NDUFA9 LSM3 RPL7 MRPL14 PRMT1 POLD1 ZC3H11A ELAVL1 RNF2 TIAL1 EEF1E1 SNRPB2 MTDH
IMP3 MRPL11 MRPL38 HSPA8 FBL SLC25A6 SARS2 HEXIM1 DDX54 EXOSC5 RSL1D1 MRPS15 POLR1C SFPQ HNRNPUL2 RPL4 THBS1 TFAM IQGAP1 MYBBP1A MTFMT NAT10 MRPS7 MRPL9 EXOSC2
YARS2 EIF2S2 MRPS27 NONO SRSF7 AASS HADHB SHMT2 CCDC86 CKAP4 MBL2 DRG1 RPL26L1 MRPL2 RPL17 RBM27 HK1 MRPL1 TUFM RPL27 RPSA MRPS5 LARP1 SLC25A12 HSD17B4
SRPRB GRSF1 MRPS2 MRPS22 NOP16 ME2 HNRNPM PUS1 SNU13 SRP14 NOP56 MRPS14 MRPS9 MRPL17 NUCLEOLIN HNRNPC LSM2 RPS4X IMPDH2 USP39 HSPD1 ACLY EIF4B GLUD1 HNRNPK
SRSF5 RTRAF RPS13 MARCKS RTCA HNRNPF SYNE1 CDC42 AIMP1 CAPRIN1 SLC1A3 SNRNP70 CPSF1 MCM3 DARS1 UBC UQCRFS1 SUPV3L1 MRRF PARS2 TRMT61A RPS3 LSM7 ALDH18A1 QARS
MRPL51 COX14 MRPL18 ABCB7 SRSF6 DHX15 H1-1 RPL23 RPL36A POLDIP2 ATP5PD GTF3C1 CLPX DLD RPL32 RBBP4 ASPH METTL17 RPL22 ATP5PO SERBP1 PRPF19 ATAD3B SGPL1 SART1
POLR2H TARS2 GTPBP10 ESF1 HNRNPA0 VDAC3 EIF3B PHB1 CCT5 TMEM223 FASTKD2 TCP1 PES1 COQ8A PHF5A MRPS31 AHNAK ZC3HAV1 ZC3H15 SLC25A3 AKAP8 RPL7A MRPL49 PRPF6 CCT8
NDUFS8 GRWD1 RPS10 POLR1A RPUSD3 NAA38 HNRNPH3 PABPC1 MRPS26 S100A10 MRPL20 KARS1 HNRNPD DHX9 SLC25A13 NGRN MRPL40 RPL23A POLR2B RPS27 UTP3 SYNCRIP MTRES1 ALDH2 H4C6
RPL18 MALSU1 MMUT RPL3 MRPL4 MRPL43 SNRPD2 AGBL1 RPS23 MRPS17 PCCB PRPF31 PPP1CA ATP5F1A EIF4G1 H1-2 DBT MRPS23 PRRC2C POLRMT SREK1 NDUFS2 POLR2I MRPS28 RBM17
SLC25A18 RPS18 EFTUD2 HNRNPR RPS17 ILF3 XRCC6 ETFA AARS2 IGF2BP2 SNRPD1 AIFM1 MCM5 PMPCB EPB41L1 EXOSC6 RPS26 HNRNPAB SNRNP200 TFB1M U2AF1 CHCHD2 HNRNPCL1 PRKDC CTNND1
MRPL32 PSPC1 RCC1L RTCB MRM3 HNRNPA1 MRPL15 UQCRC2 H1-10 DDX23 NPM1 EIF2S1 RPL21 DHX30 EXOSC4 NCAPD3 RARS1 RPL35 RPL27A RPS3A ATAD3A MRPL10 EWSR1 MRPL55 SOX15
PLRG1 PRPF8 ANXA2 MRPS24 DAP3 SRSF11 MTIF2 SERPINH1 AGK EEF1D ZFP91 AP2M1 EEF1G MRPS30 PRDX4 POLR2E DAZAP1 PARP1 RPS6 VDAC1 TRMT10C POLR1G CHCHD2P9 EIF3D MTPAP
DDX18 EIF3G TAF15 EIF3E H1-5 POLR2C ALDH1L2 DDX17 LARS1 MRPS35 SLC25A10 MTREX EEF1B2 RPS29 U2SURP MMAB RBM26 THRAP3 TRMT112 MRPS18B DIS3 RBM19 DDRGK1 THNSL1 RPS8
MRPL21 PYCR3 CPT2 SLIRP PABPC3 NIPSNAP1 BCAS2 SRSF4 PTBP1 DDX1 MRPL12 HNRNPH1 CPT1A RBM39 RPL19 MICU1 HACD3 DDX5 NME4 EIF3H ATP5F1D TSLIG3B RARS2 GLDC CPSF2
LIN7C TSR1 PCBP1 NELFE MRPL16 MRPL24 DDX21 PNPT1 IGF2BP3 TOX4 POLDIP3 RPL8 ACAD9 MRPL23 NUDT21 IMMT SF3B1 ACOT9 STRAP ISCA1 LSG1 RRP12 TJP1 MRPL19 MARS1
EIF3L SNRPA1 SND1 CCAR1 PTCD3 MPG TIMM21 MRPL39 PPP1R10 LETM1 AFG3L2 DDX6 PLK1 FXR1 SNRPE SRSF2 SLC3A2 PRPF4 ATP5PB SLC25A4 NDUFAF3 PCBP2 MRPL41 ERAL1 YME1L1
KCTD12 IGF2BP1 SLC25A11 DHX16 ECI1 SRSF1 MRPL22 MRPL27 EIF2S3 MRPS18A DDX27 RRS1 CCT4 EMG1 EHHADH FGFBP1 RBFA EIF4H ZCCHC3 SRP9 RPL31 TWNK FIP1L1 CCT3 LONP1
HDHD5 KHDRBS1 RPS15A C1QBP RPS24 SNRPC PTRH2 POP1 SDHA HDLBP DDX50 PABPN1 MOV10 RPL15 FUBP3 EIF3K MCU CIRBP RPS7 DDX47
